thiol oxidase activity
Candida tropicalis MYA-3404, Gene Ontology annotations

Catalysis of the reaction: 2 R'C(R)SH + O2 = R'C(R)S-S(R)CR' + 2 H2O2.

Identifier: GO:0016972
Parent terms: is a disulfide oxidoreductase activity; is a oxidoreductase activity, acting on a sulfur group of donors, oxygen as acceptor
Aspect: molecular function
Evidence codes: IEA electronic annotation

Genes annotated directly (1):
- CTRG_05076 (flavin-linked sulfhydryl oxidase): enables, IEA
